# synapse pruning

Organism: Homo sapiens
Source: Gene Ontology annotations
Aspect: biological process
Evidence codes: IC inferred by curator; IEA electronic annotation; ISS sequence or structural similarity; TAS traceable author statement

A cellular process that results in the controlled breakdown of synapse. After it starts the process is continuous until the synapse has disappeared.

Genes annotated directly (10):
- C1QB (complement C1q B chain): involved in, ISS
- ADGRG1 (adhesion G protein-coupled receptor G1): involved in, ISS
- C1QA (complement C1q A chain): involved in, ISS (occurs in frontal cortex; occurs in hippocampal formation); IEA
- EPHA4 (EPH receptor A4): involved in, IEA
- C1QC (complement C1q C chain): involved in, ISS (occurs in frontal cortex; occurs in hippocampal formation); IEA
- XKR8 (XK related 8): involved in, ISS; IEA
- CASP3 (caspase 3): involved in, ISS; IEA
- DKK1 (dickkopf Wnt signaling pathway inhibitor 1): involved in, TAS PMID:24449494
- CX3CL1 (C-X3-C motif chemokine ligand 1): involved in, TAS (occurs in microglial cell) PMID:20920788
- CX3CR1 (C-X3-C motif chemokine receptor 1): involved in, IC (part of central nervous system maturation); ISS; IEA

Further genes annotated to more specific terms (3):
C3, ITGAM, TREM2

Identifier: GO:0098883
Synonyms: synapse clearance; synapse disassembly; synapse elimination; synapse removal
Parent terms: is a synapse organization; is a cell junction disassembly
Child terms with annotated genes: complement-mediated synapse pruning (4); excitatory synapse pruning (1)
